GOBP_PYRIDINE_CONTAINING_COMPOUND_METABOLIC_PROCESS
Mus musculus, MSigDB 2026.2.Mm, GO biological process

pyridine-containing compound metabolic process

Exact source: GO:0072524

Members (207):
Acacb Acmsd Aco1 Actn3 Adpgk Afmid Aldh1l1 Aldh1l2 Aldoa Aldoart2 Aldob Aldoc Alpl Aox1 App Arl2 Arnt Art2b Aspdh Bcl2l13 Bpgm Cbfa2t3 Col6a1 Cyb5r4 Dcxr
Ddit4 Eif6 Eno1 Eno2 Eno3 Eno4 Enpp1 Ep300 Esrrb Fabp1 Fbp1 Fdx1 Fkrp Flcn Fmo2 Foxk1 Foxk2 G6pd2 G6pdx Gale Galk1 Galt Gapdh Gapdhrt Gapdhrt2
Gapdhs Gck Git1 Got1 Got2 Gpd1 Gpd1l Gpd2 Gpi1 Gpr87 H6pd Haao Hdac4 Hif1a Hk1 Hk2 Hk3 Hkdc1 Hnf1a Hsd11b1 Hspa12a Htr2a Htt Idh1 Idh2
Ido1 Ido2 Ier3 Ifng Igf1 Il3 Ins1 Ins2 Insr Jmjd8 Khk Kmo Kynu Ldhb Lipa Macroh2a1 Mdh1 Mdh1b Mdh2 Me1 Me2 Mfsd8 Mir1a-1 Mir1a-2 Mlst8
Mlxipl Mpi Mtch2 Mtor Mttp Myc Myog Nadk Nadk2 Nadsyn1 Nampt Naprt Naxd Naxe Ncf1 Ncf2 Ncor1 Nmnat1 Nmnat2 Nmnat3 Nmrk1 Nmrk2 Nnmt Nnt Noct
Nqo1 Nudt12 Nudt17 Nupr1 Ogt P2rx7 Parp14 Pcx Pdxk Pdxp Pfkfb1 Pfkfb2 Pfkfb3 Pfkfb4 Pfkl Pfkm Pfkp Pgam1 Pgam2 Pgd Pgk1 Pgk2 Pgls Pklr Pkm
Plpbp Pnp Pnp2 Pnpo Ppara Ppargc1a Ppp2ca Prkaa1 Prkaa2 Prkaca Prkag1 Prkag2 Prkag3 Prps1 Prps1l3 Prps2 Prxl2c Psen1 Qprt Ran Rasl2-9 Rbks Rpe Rpia Rptor
Sarm1 Shpk Sirt6 Slc1a3 Slc25a11 Slc25a12 Slc25a13 Slc25a18 Slc25a22 Slc25a51 Slc2a6 Slc37a2 Slc4a1 Slc4a4 Src Stat3 Taldo1 Tigar Tkfc Tkt Tktl2 Tpi1 Trex1 Trim63 Trp53
Uchl1 Ucp2 Vcp Xpo4 Yap1 Zbtb20 Zbtb7a
